Organism: Rattus norvegicus
Source: Alliance of Genome Resources disease annotations
Evidence codes: IEA electronic annotation

Associated genes (1):
- Myo7a (myosin VIIA): implicated via orthology, IEA based on MYO7A (Hsa)

Disease: autosomal dominant nonsyndromic deafness 11
An autosomal dominant nonsyndromic deafness that is characterized by postlingual onset in the first decade of life with a flat or gently downsloping audioprofiles and has material basis in mutation in the MYO7A gene on chromosome 11q13.
Identifier: DOID:0110543
Synonyms: autosomal dominant deafness 11; autosomal dominant nonsyndromic hearing loss 11; DFNA11
Parent terms: is a autosomal dominant nonsyndromic deafness
